# protein-glutaryllysine deglutarylase activity (GO:0061697)

Organism: Homo sapiens
Source: miEAA, GO Annotations indirect mature

microRNAs (4):
hsa-miR-125a-5p, hsa-miR-125b-5p, hsa-miR-335-5p, hsa-miR-34a-5p
